Organism: Mus musculus (genes given as human orthologs)
Source: Harmonizome dataset MPO Gene-Phenotype Associations
Set type: phenotype
Association: gene-phenotype associations from phenotyping studies of knockout mice
Measurement: association by various assays depending on phenotype

Genes (90):
- KCNJ11 (potassium inwardly rectifying channel subfamily J member 11)
- GGA2 (golgi associated, gamma adaptin ear containing, ARF binding protein 2)
- ADRA2A (adrenoceptor alpha 2A)
- SLC25A13 (solute carrier family 25 member 13)
- LEP (leptin)
- MGAT2 (alpha-1,6-mannosyl-glycoprotein 2-beta-N-acetylglucosaminyltransferase)
- INHBA (inhibin subunit beta A)
- FOXA1 (forkhead box A1)
- PPARGC1A (PPARG coactivator 1 alpha)
- SOCS7 (suppressor of cytokine signaling 7)
- PPARA (peroxisome proliferator activated receptor alpha)
- GHR (growth hormone receptor)
- DGAT2 (diacylglycerol O-acyltransferase 2)
- GPC3 (glypican 3)
- HMGB1 (high mobility group box 1)
- PHOX2A (paired like homeobox 2A)
- EIF4EBP1 (eukaryotic translation initiation factor 4E binding protein 1)
- GGA3 (golgi associated, gamma adaptin ear containing, ARF binding protein 3)
- TBX19 (T-box transcription factor 19)
- ACADS (acyl-CoA dehydrogenase short chain)
- BAG3 (BAG cochaperone 3)
- KLF15 (KLF transcription factor 15)
- HLTF (helicase like transcription factor)
- PITPNA (phosphatidylinositol transfer protein alpha)
- MBD5 (methyl-CpG binding domain protein 5)
- NFE2L2 (NFE2 like bZIP transcription factor 2)
- ACADVL (acyl-CoA dehydrogenase very long chain)
- GCGR (glucagon receptor)
- CEBPA (CCAAT enhancer binding protein alpha)
- JAK1 (Janus kinase 1)
- TWIST2 (twist family bHLH transcription factor 2)
- FAH (fumarylacetoacetate hydrolase)
- GGA1 (golgi associated, gamma adaptin ear containing, ARF binding protein 1)
- ZBTB20 (zinc finger and BTB domain containing 20)
- TXNIP (thioredoxin interacting protein)
- PCSK1 (proprotein convertase subtilisin/kexin type 1)
- FGF23 (fibroblast growth factor 23)
- TRAF3 (TNF receptor associated factor 3)
- SIRT6 (sirtuin 6)
- SLC37A4 (solute carrier family 37 member 4)
- MC2R (melanocortin 2 receptor)
- CEBPB (CCAAT enhancer binding protein beta)
- ABCG1 (ATP binding cassette subfamily G member 1)
- ABCC8 (ATP binding cassette subfamily C member 8)
- ACACB (acetyl-CoA carboxylase beta)
- ST3GAL5 (ST3 beta-galactoside alpha-2,3-sialyltransferase 5)
- PIK3R1 (phosphoinositide-3-kinase regulatory subunit 1)
- ACSS1 (acyl-CoA synthetase short chain family member 1)
- TCF7L2 (transcription factor 7 like 2)
- FABP3 (fatty acid binding protein 3)
- RRAGA (Ras related GTP binding A)
- UBR1 (ubiquitin protein ligase E3 component n-recognin 1)
- VIPR1 (vasoactive intestinal peptide receptor 1)
- ABCC9 (ATP binding cassette subfamily C member 9)
- EIF2S1 (eukaryotic translation initiation factor 2 subunit alpha)
- G6PC1 (glucose-6-phosphatase catalytic subunit 1)
- FABP4 (fatty acid binding protein 4)
- WWOX (WW domain containing oxidoreductase)
- ATP8A2 (ATPase phospholipid transporting 8A2)
- OXCT1 (3-oxoacid CoA-transferase 1)
- AQP7 (aquaporin 7)
- FGF21 (fibroblast growth factor 21)
- CPE (carboxypeptidase E)
- PPARD (peroxisome proliferator activated receptor delta)
- ENTPD5 (ectonucleoside triphosphate diphosphohydrolase 5)
- PTF1A (pancreas associated transcription factor 1a)
- SUCO (SUN domain containing ossification factor)
- KL (klotho)
- AVPR2 (arginine vasopressin receptor 2)
- ARX (aristaless related homeobox)
- HELLS (helicase, lymphoid specific)
- LMNA (lamin A/C)
- MEN1 (menin 1)
- LEPR (leptin receptor)
- SLC22A5 (solute carrier family 22 member 5)
- FGFR2 (fibroblast growth factor receptor 2)
- KCNB1 (potassium voltage-gated channel subfamily B member 1)
- PHIP (PHIP subunit of CUL4-Ring ligase complex)
- HADHA (hydroxyacyl-CoA dehydrogenase trifunctional multienzyme complex subunit alpha)
- SCG5 (secretogranin V)
- MARK2 (microtubule affinity regulating kinase 2)
- GCK (glucokinase)
- DERL2 (derlin 2)
- MARK3 (microtubule affinity regulating kinase 3)
- INPPL1 (inositol polyphosphate phosphatase like 1)
- PCK1 (phosphoenolpyruvate carboxykinase 1)
- EPM2A (EPM2A glucan phosphatase, laforin)
- TNKS (tankyrase)
- ADCYAP1 (adenylate cyclase activating polypeptide 1)
- ACADL (acyl-CoA dehydrogenase long chain)

Gene list: hypoglycemia
Link: http://www.informatics.jax.org/searches/Phat.cgi?id=MP:0000189
